# pontocerebellar hypoplasia type 2E

Organism: Rattus norvegicus
Source: Rat Genome Database disease ontology annotations
Evidence codes: ISO sequence orthology

A pontocerebellar hypoplasia that is characterized by profoundly impaired intellectual development, progressive microcephaly, spasticity, and early-onset epilepsy that has material basis in compound heterozygous mutation in the VPS53 gene on chromosome 17p13.

Genes annotated directly (1):
- Vps53 (VPS53 subunit of GARP complex): ISO from OMIM; ISO from ClinVar PMID:17576681

Identifier: DOID:0060271
Synonyms: PCH2E
Parent terms: is a autosomal recessive disease; is a pontocerebellar hypoplasia type 2
